PMC7668098-pnas.2011884117.sd16.xlsx-Glu Conc Hu-up GREs Genes-Genename
Homo sapiens, Enrichr library Rummagene signatures

Study: PMC7668098
Set type: gene sets mined from supplementary tables of open-access papers
Resource: https://rummagene.com/

Labelled up (165):
ABCA4, ABCC12, ADAM12, ADAMTS19, ADTRP, AGBL3, AHR, AK9, AKAP13, ALDH1A2, ALS2CL, AMPD3, ANXA1, AP1S3, AQP9, ARHGAP29, ASTE1, ATF7IP2, ATP12A, ATP2C2, BET1L, C1QTNF3, CA13, CA2, CAT,
CCDC152, CCDC170, CD200R1, CD200R1L, CD24, CDC14B, CDC14C, CENPW, CFAP44, CFAP57, CFAP90, CNGB1, COA6, COBLL1, COL5A3, CPS1, CSAD, CTBS, CTSC, CYP2C18, CYP2C19, CYP2C9, CYP2R1, DAW1, DOCK2,
DTWD2, DYNC2LI1, EDNRA, EFHC1, ELOVL7, ERCC8, EXO1, FAM110C, FAM124A, FAM163A, FAM185A, FBLN1, FBN1, FBXO40, FHAD1, FIGN, FJX1, FLI1, GALR1, GLB1L3, GLDC, GOLIM4, GULP1, HSPA12B, IFTAP,
ITGA1, KIAA0040, KICS2, LAMA2, LIX1, LPXN, LRRC17, LRRC9, LURAP1L, LYPD8, LYSMD4, MAST4, MEIS3, MEIS3P1, MEIS3P2, MFGE8, MINAR2, MIS12, MRAP2, MRPS18C, MX1, MX2, MYBPC1, NLRP3, NOS2,
NPNT, NTN4, ODF2L, OPRM1, OTOGL, PAMR1, PCDH7, PHYKPL, PI15, PISD, PKDCC, POC5, PRDM16, PRELID2, PRKCQ, PRKD1, RMDN2, RPS29, RRP7A, RRP7BP, SDR16C5, SEMA3D, SGCZ, SHCBP1, SLC10A7,
SLC13A3, SLC30A5, SLCO4C1, SLF1, SPATA17, ST8SIA1, STYXL1, SYCE1, SYNPO2, TBCK, TBX15, TBX3, TDRD9, TEKT3, TIE1, TMEM232, TMX3, TNFSF13B, TOR1AIP2, TRIB3, TRPC6, UBAC2, ULBP1, ULBP2, ULBP3,
UPP2, USP6NL, VIP, WDR72, ZBBX, ZBTB41, ZGRF1, ZIC1, ZMAT4, ZNF518B, ZNF771, ZSCAN5A, ZSCAN5B, ZSCAN5C, ZSCAN5DP
